chemoattractant activity involved in axon guidance (GO:1902379)
Homo sapiens, miEAA, GO Annotations indirect mature

microRNAs (54):
hsa-miR-4724-5p, hsa-miR-450b-5p, hsa-miR-153-3p, hsa-miR-96-5p, hsa-miR-448, hsa-miR-4304, hsa-miR-4255, hsa-miR-1295b-5p, hsa-miR-5011-5p, hsa-miR-302b-5p, hsa-miR-4789-3p, hsa-miR-362-3p, hsa-miR-3941, hsa-miR-8485, hsa-miR-548aj-5p, hsa-miR-548x-5p, hsa-miR-190a-3p, hsa-miR-548aw, hsa-miR-548e-5p, hsa-miR-4672, hsa-miR-3129-3p, hsa-miR-19a-3p, hsa-miR-4282, hsa-miR-5583-5p, hsa-miR-329-3p,
hsa-miR-4499, hsa-miR-148b-3p, hsa-miR-4307, hsa-miR-128-3p, hsa-miR-129-5p, hsa-miR-603, hsa-miR-507, hsa-miR-3680-3p, hsa-miR-557, hsa-miR-466, hsa-miR-3124-3p, hsa-miR-140-3p, hsa-miR-8066, hsa-miR-7-5p, hsa-miR-133a-5p, hsa-miR-33a-3p, hsa-miR-9-5p, hsa-miR-1912-3p, hsa-miR-2116-5p, hsa-miR-499b-5p, hsa-miR-548an, hsa-miR-410-3p, hsa-miR-548g-5p, hsa-miR-19b-3p, hsa-miR-548f-5p,
hsa-miR-22-5p, hsa-miR-409-3p, hsa-miR-1468-3p, hsa-miR-302d-5p
